Transcription factor: PRDM6 (PR/SET domain 6)
Species: Homo sapiens
Database: ChEA3 tissue library, circulatory
Content: genes co-expressed with the factor in samples of this tissue

Co-expressed genes (300):
DOK6, ITPR1, MYLK, VCAN, DYRK2, IGIP, SNRPGP13, NOTCH2NLA, ANKRD6, BACH1, COL14A1, SLC5A3, ITGA1, AC023271.1, IRAG1, PLXDC2, VPS13B, CC2D2B, ANO1, AMZ1, RSU1P3, MAGI2, SYNPO2, NBEAL1, CHP2,
PPP2R2B, ZNF44, NF1, ERVW-1, RANBP3L, KCTD18, DENND1B, PRKG1, CDC14B, WDR7, SLC2A5, TTLL7, ARHGEF9, ITGA8, SLC13A4, PURA, ZNF264, TRIM4, ENO1P3, CCN3, RP11-231N9.1, SHC4, ATXN1, ZNF439, GOLGA2P11,
NTRK3, ADAM20, FRRS1, KCNE4, DOCK5, TRPS1, MAP3K2, TBL1XR1, ZNF417, ZNF559-ZNF177, IL1RAP, SYN3, ZNF470, ZNF441, RERG, POLR1HASP, LASP1NB, TLN2, PDE5A, ECM2, ESR1, CYP4V2, SLC6A1, TTC39B, SYNE1,
BEND6, CLHC1, LYST, RP11-504P24.3, SCART1, BMPR1A, KRT17P7, ATP6AP1L, MON2, MYH11, ACAP1, KDM4C, BCLAF3, DMXL1, DGKI, GARIN6, PHTF2, ZNF736, SSPN, PGM5, CACNA1H, TAS2R41, AOPEP, RPS20P20, ZNF615,
THBS2, EEIG2, PLGLB1, CAPS2, NOTCH2, DIP2C, FGL2, ANTXR1, HLA-L, IQCJ, GRIA1, DMXL2, LPP, SPG11, ZNF788P, HYDIN, PCNX1, LRP1, FGGY, GOLGA2P5, PCGF5, WTIP, NCOA2, DSPP, RDH16,
RGS17, ZNF605, ZNF248, ZNF549, RP11-71C5.2, ADGRL3, TEX35, LNPEP, ACAN, RAPGEF6, PKD1L2, COL15A1, S100PBP, SULT1C5P, BLTP1, SMOC2, VNN3P, SMG1P4, BMP2KL, KCNMA1, PDLIM3, ZNF471, DELEC1, TMEM229B, FAT1,
ARHGEF10L, ZNF37BP, NHLRC3, FBXL4, UNC13C, MCTP2, RALGAPA1, AKR1B15, TBC1D32, SEMA5A, GPR155, ICA1L, ROBO2, IGHV4-31, RP11-384A12.1, ARHGAP15, FAM151B, SPOPL, THADA, ZBTB41, RP11-420K10.1, GPATCH2L, ARHGEF6, ANKRD44, WFDC1,
TMEM14EP, WHAMMP3, GPR26, IGKV1-12, CPED1, OGN, CDON, UTS2B, ZNF90P1, RNASEL, BRAF, EFHC1, DIO1, AP000705.8, ZNF621, WDFY2, SLC35F5, ZEB2, RP11-403I13.4, ZBTB37, GLDN, SLC28A2, FAM13B, HMCN1, KRT8P44,
DDHD1, GABPB2, MINDY2, USP34, RNF217, B4GALNT2, CCDC171, TMEM130, PJA2, PLXNC1, RP4-809F4.1, ASAH1, NXNL2, BLID, CYBRD1, AP004289.1, RPL23AP36, KMT2C, PDGFRB, ZNF546, ZNF519, ZNF780B, CCDC148, RUNX1, SETDB2,
PGBD2, TBCK, ZNF655, CNTN4, ANK2, SH3YL1, ZNF197, DGCR5, KLRD1, SLC1A6, RP11-33B1.1, ZNF555, TEX9, RABGAP1L, KIAA2012, ANKLE1, KIAA0825, DPYD, ANKAR, GOLGA8N, CCDC3, AKAP11, PLEKHM3, FAM47E, ITGB8,
FAM110C, KDM7A, RP11-605P22.1, CMKLR1, HEMK1, NEB, PUS7L, ADAM28, NAB1, RELCH, POF1B, ZNF814, CCDC144A, TTBK2, CSPG4P13, CYB5R4, BCAS3, AHI1, KLF8, CH17-60O17.5, IQSEC1, ZNF154, ZNF33BP1, SESN3, CSPG4,
ZNF558, ALPK1, APOBEC4, ZNF780A, DPY19L2P2, IGHV3-30, RP11-153M7.3, L3MBTL1, TET2, ENPP7P12, PTPRVP, SETMAR, GPCPD1, TIGD1, RP11-712B9.6, BOC, RAB11FIP1P1, OR51A10P, XAF1, ANKRD20A19P, AC063976.7, NEO1, AL354822.1, DZIP3, BMS1P2
